GO term: tropomyosin binding
Species: Gallus gallus
Database: Gene Ontology annotations
Description: Binding to tropomyosin, a protein associated with actin filaments both in cytoplasm and, in association with troponin, in the thin filament of striated muscle.
Identifier: GO:0005523
Parent terms: is a cytoskeletal protein binding
Aspect: molecular function
Evidence codes: IBA biological aspect of ancestor; IEA electronic annotation

Genes annotated directly (2):
- TNNT2 (troponin T2, cardiac type): enables, IBA; IEA
- TNNT3 (troponin T3, fast skeletal type): enables, IBA

Genes annotated directly: enables, IEA; IBA (5):
- LMOD1 (leiomodin 1)
- LMOD2 (leiomodin 2)
- LMOD3 (leiomodin 3)
- TMOD1 (tropomodulin 1)
- TMOD2 (tropomodulin 2)

Genes annotated directly: enables, IEA (4):
- S100A6 (S100 calcium binding protein A6)
- NEBL (nebulette)
- TMOD3 (tropomodulin 3)
- TMOD4 (tropomodulin 4)
